# cardiolipin synthase (CMP-forming) activity

Organism: Schizosaccharomyces pombe
Source: Gene Ontology annotations
Aspect: molecular function
Evidence codes: IBA biological aspect of ancestor; IEA electronic annotation; IMP mutant phenotype

Catalysis of the reaction: a CDP-1,2-diacyl-sn-glycerol + a 1,2-diacyl-sn-glycero-3-phospho-(1'-sn-glycerol) = a cardiolipin + CMP + H+.

Genes annotated directly (1):
- crd1 (cardiolipin synthase/ hydrolase fusion protein Crd1;mitochondrial hydrolase, N-terminal portion of Crd1 fusion protein): enables, IMP (occurs in mitochondrion; part of cardiolipin biosynthetic process) PMID:29958934; IEA; IBA

Identifier: GO:0043337
Synonyms: CDP-diacylglycerol-phosphatidylglycerol phosphatidyltransferase activity
Parent terms: is a phosphatidyltransferase activity
